Organism: Mus musculus
Source: miEAA, GO Annotations indirect mature

microRNAs (80):
- mmu-let-7b-5p
- mmu-miR-106a-5p
- mmu-miR-106b-5p
- mmu-miR-10a-5p
- mmu-miR-10b-5p
- mmu-miR-1192
- mmu-miR-1195
- mmu-miR-1199-5p
- mmu-miR-128-3p
- mmu-miR-1306-3p
- mmu-miR-133a-3p
- mmu-miR-138-5p
- mmu-miR-140-5p
- mmu-miR-146b-5p
- mmu-miR-151-5p
- mmu-miR-155-5p
- mmu-miR-15a-5p
- mmu-miR-17-5p
- mmu-miR-181a-5p
- mmu-miR-186-5p
- mmu-miR-1894-5p
- mmu-miR-190a-5p
- mmu-miR-195a-5p
- mmu-miR-199a-5p
- mmu-miR-1a-3p
- mmu-miR-200a-3p
- mmu-miR-204-5p
- mmu-miR-206-3p
- mmu-miR-20a-5p
- mmu-miR-20b-5p
- mmu-miR-211-5p
- mmu-miR-217-5p
- mmu-miR-22-3p
- mmu-miR-2861
- mmu-miR-290a-5p
- mmu-miR-292a-5p
- mmu-miR-298-5p
- mmu-miR-29a-3p
- mmu-miR-29b-3p
- mmu-miR-29c-3p
- mmu-miR-301b-3p
- mmu-miR-3080-3p
- mmu-miR-3082-5p
- mmu-miR-3089-5p
- mmu-miR-3112-5p
- mmu-miR-324-3p
- mmu-miR-329-3p
- mmu-miR-339-5p
- mmu-miR-340-5p
- mmu-miR-3473c
- mmu-miR-3473d
- mmu-miR-34a-5p
- mmu-miR-362-3p
- mmu-miR-362-5p
- mmu-miR-376b-3p
- mmu-miR-377-3p
- mmu-miR-384-3p
- mmu-miR-3967
- mmu-miR-466f-3p
- mmu-miR-466i-3p
- mmu-miR-467c-5p
- mmu-miR-467d-5p
- mmu-miR-495-3p
- mmu-miR-5108
- mmu-miR-5121
- mmu-miR-5135
- mmu-miR-541-5p
- mmu-miR-546
- mmu-miR-674-5p
- mmu-miR-686
- mmu-miR-695
- mmu-miR-706
- mmu-miR-709
- mmu-miR-758-3p
- mmu-miR-7b-5p
- mmu-miR-876-5p
- mmu-miR-883a-3p
- mmu-miR-883b-3p
- mmu-miR-9-5p
- mmu-miR-93-5p

microRNA set: histone deacetylation (GO:0016575)
